# positive regulation of T cell activation

Organism: Homo sapiens
Source: Gene Ontology annotations
Aspect: biological process
Evidence codes: IBA biological aspect of ancestor; IDA direct assay; IEA electronic annotation; IMP mutant phenotype; ISS sequence or structural similarity

Any process that activates or increases the frequency, rate or extent of T cell activation.

Genes annotated directly (18):
- CARD11 (caspase recruitment domain family member 11): involved in, IEA
- CCDC88B (coiled-coil and HOOK domain protein 88B): involved in, ISS; IEA
- CCR2 (C-C motif chemokine receptor 2): involved in, ISS; IEA
- CD28 (CD28 molecule): involved in, IEA
- CD47 (CD47 molecule): involved in, IDA PMID:15383453
- CYRIB (CYFIP related Rac1 interactor B): involved in, ISS; IBA; IEA
- FBXO38 (F-box protein 38): involved in, IDA PMID:30487606
- FCHO1 (FCH and mu domain containing endocytic adaptor 1): involved in, IMP (occurs in T cell) PMID:32098969
- HLA-DPA1 (major histocompatibility complex, class II, DP alpha 1): involved in, IMP PMID:20356827; IBA
- HLA-DPB1 (major histocompatibility complex, class II, DP beta 1): involved in, IMP PMID:20356827; IBA
- HSPD1 (heat shock protein family D (Hsp60) member 1): involved in, IDA PMID:16148103; IDA PMID:17164250; ISS; IBA; 1 more
- KLHL22 (kelch like family member 22): involved in, IDA PMID:33109719
- LCK (LCK proto-oncogene, Src family tyrosine kinase): involved in, IDA PMID:8943371
- PRKAA1 (protein kinase AMP-activated catalytic subunit alpha 1): involved in, IDA PMID:38377992
- PYCARD (PYD and CARD domain containing): involved in, IMP PMID:22732093; IEA
- SIRPG (signal regulatory protein gamma): involved in, IDA PMID:15383453; IBA
- TNFSF11 (TNF superfamily member 11): involved in, IDA PMID:9367155
- YWHAG (tyrosine 3-monooxygenase/tryptophan 5-monooxygenase activation protein gamma): involved in, IDA PMID:38377992

Genes annotated directly: involved in, IBA (16):
B2M, HLA-DMA, HLA-DMB, HLA-DOA, HLA-DOB, HLA-DQA1, HLA-DQA2, HLA-DQB1, HLA-DQB2, HLA-DRA, HLA-DRB1, HLA-DRB3, HLA-DRB4, HLA-DRB5, SIRPA, SIRPB1

Genes annotated directly: involved in, ISS (4):
- PRKCQ (protein kinase C theta)
- THY1 (Thy-1 cell surface antigen)
- NR5A2 (nuclear receptor subfamily 5 group A member 2)
- CCL2 (C-C motif chemokine ligand 2)

Complexes and other annotated entities (1):
- hsa-miR-155-5p: acts upstream of, ISS (part of cellular response to virus; occurs in myocardium; part of inflammatory response)

Further genes annotated to more specific terms (186):
ABL1, ABL2, ACTB, ACTL6A, ACTL6B, ADAM8, AGER, AIF1, AKT1, AMBRA1, ANXA1, AP3B1, ARID1A, ARID1B, ARID2, BCL6, BMI1, BRD2, BRD4, BRD7, CAV1, CBFB, CCL19, CCL21, CCL5,
CCR7, CD160, CD1D, CD209, CD24, CD27, CD274, CD276, CD3E, CD4, CD40LG, CD46, CD5, CD55, CD6, CD70, CD80, CD81, CD86, CLECL1, CR1, CSK, DOCK8, DPP4, DUSP10,
EBI3, EP300, EPO, FADD, FLOT2, FOXO3, FOXP3, FYN, GATA3, GLI2, GLI3, GPR65, HAVCR2, HHLA2, HLA-A, HLA-E, HLA-G, HMGB1, HSPH1, ICOS, ICOSLG, IGF1, IGF2, IGFBP2, IHH,
IL12A, IL12B, IL12RB1, IL12RB2, IL15, IL18, IL1A, IL1B, IL2, IL21, IL23A, IL23R, IL2RA, IL2RG, IL36B, IL4, IL4I1, IL6, IL6ST, IL7, IL7R, JAK2, KAT5, KLHL25, KLRK1,
LEF1, LEP, LGALS9, LILRB2, LILRB4, LYN, MALT1, MAP3K8, MDK, MIR21, MIR30B, MTOR, NCK1, NCK2, NCKAP1L, NFKBID, NFKBIZ, NKAP, NLRP3, NOD2, OPA1, PBRM1, PCK1, PDPK1, PHF10,
PIK3CD, PIK3R6, PNP, PPP3CA, PRKCZ, PTPN11, PTPN6, PTPRC, RAG1, RARA, RASAL3, RASGRP1, RHOA, RHOH, RUNX1, RUNX3, SART1, SHH, SLAMF1, SLC7A1, SMARCA2, SMARCA4, SMARCB1, SMARCC1, SMARCC2,
SMARCD1, SMARCD2, SMARCD3, SMARCE1, SOCS1, SOCS5, SOX12, SOX13, SOX4, SRC, TESPA1, TFRC, TGFB1, TGFBR2, TMIGD2, TNFRSF13C, TNFRSF14, TNFSF14, TNFSF4, TNFSF9, TRAF6, TYK2, VAV1, VCAM1, VNN1,
VSIR, XBP1, XCL1, YES1, ZAP70, ZBTB1, ZBTB16, ZBTB7B, ZMIZ1, ZP3, ZP4

Identifier: GO:0050870
Synonyms: positive regulation of T lymphocyte activation; positive regulation of T-cell activation; positive regulation of T-lymphocyte activation; up regulation of T cell activation; up-regulation of T cell activation; upregulation of T cell activation
Parent terms: is a regulation of T cell activation; is a positive regulation of lymphocyte activation; is a positive regulation of leukocyte cell-cell adhesion
Regulates: positively regulates T cell activation
Child terms with annotated genes: T cell costimulation (34); positive regulation of T cell proliferation (84); positive regulation of T cell differentiation (102); positive regulation of alpha-beta T cell activation (57); positive regulation of gamma-delta T cell activation (5); positive regulation of establishment of T cell polarity (4); positive regulation of T cell costimulation (2); positive regulation of memory T cell activation (2); positive regulation of T cell activation via T cell receptor contact with antigen bound to MHC molecule on antigen presenting cell (3)
